Set: pyrimidine nucleobase metabolic process
Species: Homo sapiens
Database: Harmonizome dataset GO Biological Process Annotations 2025
Description: The chemical reactions and pathways involving pyrimidine nucleobases, 1,3-diazine, organic nitrogenous bases. (Gene Ontology, GO_0006206)
Link: http://amigo.geneontology.org/amigo/term/GO:0006206
Set type: biological process
Association: gene-biological process associations from curated gene annotations
Measurement: association by literature curation

Genes (12):
ALDH6A1 CDA CRMP1 CTPS1 CTPS2 DPYD DPYS DPYSL2 DPYSL3 DPYSL4 DPYSL5 UMPS
